# UDP-alpha-D-glucose:glucosyl-glycogenin alpha-D-glucosyltransferase activity (GO:0102751)

Organism: Homo sapiens
Source: miEAA, GO Annotations indirect mature

microRNAs (3):
hsa-let-7b-5p, hsa-miR-31-5p, hsa-miR-34a-5p
